Organism: Homo sapiens
Source: Gene Ontology annotations
Aspect: biological process
Evidence codes: IBA biological aspect of ancestor; IDA direct assay

Genes annotated directly (2):
- S100A9 (S100 calcium binding protein A9): involved in, IDA PMID:12626582; IBA
- S100A8 (S100 calcium binding protein A8): involved in, IDA PMID:12626582; IBA

GO term: neutrophil aggregation
The adhesion of one neutrophil to one or more other neutrophils via adhesion molecules.
Identifier: GO:0070488
Synonyms: neutrocyte aggregation; neutrophil leucocyte aggregation; neutrophil leukocyte aggregation; neutrophilic leucocyte aggregation; neutrophilic leukocyte aggregation
Parent terms: is a leukocyte aggregation
